Organism: Homo sapiens
Source: miEAA, miRTarBase mature

microRNAs (91):
- hsa-miR-1227-5p
- hsa-miR-1236-5p
- hsa-miR-124-3p
- hsa-miR-125a-5p
- hsa-miR-128-1-5p
- hsa-miR-128-2-5p
- hsa-miR-1321
- hsa-miR-134-5p
- hsa-miR-149-3p
- hsa-miR-16-5p
- hsa-miR-1827
- hsa-miR-196b-3p
- hsa-miR-2467-3p
- hsa-miR-30a-3p
- hsa-miR-30d-3p
- hsa-miR-30e-3p
- hsa-miR-3118
- hsa-miR-3136-5p
- hsa-miR-3154
- hsa-miR-3164
- hsa-miR-3179
- hsa-miR-3180-5p
- hsa-miR-3184-5p
- hsa-miR-3199
- hsa-miR-3202
- hsa-miR-3612
- hsa-miR-3689d
- hsa-miR-3942-3p
- hsa-miR-423-5p
- hsa-miR-4257
- hsa-miR-4434
- hsa-miR-4439
- hsa-miR-4443
- hsa-miR-4457
- hsa-miR-4475
- hsa-miR-4476
- hsa-miR-4505
- hsa-miR-4510
- hsa-miR-4513
- hsa-miR-4515
- hsa-miR-4516
- hsa-miR-4534
- hsa-miR-4688
- hsa-miR-4717-5p
- hsa-miR-4728-5p
- hsa-miR-4731-5p
- hsa-miR-4739
- hsa-miR-4755-3p
- hsa-miR-4756-5p
- hsa-miR-4802-5p
- hsa-miR-484
- hsa-miR-5586-3p
- hsa-miR-5703
- hsa-miR-5787
- hsa-miR-6085
- hsa-miR-6127
- hsa-miR-6129
- hsa-miR-6130
- hsa-miR-6133
- hsa-miR-650
- hsa-miR-6512-3p
- hsa-miR-6720-5p
- hsa-miR-6746-5p
- hsa-miR-6761-5p
- hsa-miR-6762-5p
- hsa-miR-6770-5p
- hsa-miR-6781-5p
- hsa-miR-6785-5p
- hsa-miR-6799-5p
- hsa-miR-6813-5p
- hsa-miR-6820-3p
- hsa-miR-6845-5p
- hsa-miR-6847-5p
- hsa-miR-6849-3p
- hsa-miR-6851-5p
- hsa-miR-6855-3p
- hsa-miR-6857-3p
- hsa-miR-6873-5p
- hsa-miR-6876-5p
- hsa-miR-6878-5p
- hsa-miR-6883-5p
- hsa-miR-7515
- hsa-miR-759
- hsa-miR-762
- hsa-miR-7854-3p
- hsa-miR-7855-5p
- hsa-miR-8052
- hsa-miR-8080
- hsa-miR-8082
- hsa-miR-922
- hsa-miR-92a-3p

microRNA set: FAM129B
